Organism: Mus musculus
Source: Gene Ontology annotations
Aspect: biological process
Evidence codes: IMP mutant phenotype; ISO sequence orthology

Genes annotated directly (3):
- Nlgn4l (neuroligin 4-like): involved in, IMP PMID:18227507
- Hexb (hexosaminidase B): acts upstream of or within, IMP PMID:12617783
- Ar (androgen receptor): involved in, ISO

GO term: male courtship behavior
The behavior of a male, for the purpose of attracting a sexual partner. An example of this process is found in Drosophila melanogaster.
Identifier: GO:0008049
Synonyms: male courtship behaviour
Parent terms: is a courtship behavior; is a male mating behavior
